Organism: Saccharomyces cerevisiae S288C
Source: Gene Ontology annotations
Aspect: biological process
Evidence codes: IEA electronic annotation

Genes annotated directly: involved in, IEA (5):
MLH1 MLH2 MLH3 RAD55 RAD57

Further genes annotated to more specific terms (106):
AMA1, ARP1, ARP10, BRE1, CDC28, CDC5, CDC55, CDC7, CLB1, CSM1, CSM4, CST9, DMC1, DSN1, ECM11, FUN30, GMC2, HED1, HFM1, HOP1, HOP2, HRR25, IPL1, JNM1, KRE28,
LDB18, LRS4, MAM1, MCM21, MEC1, MEI4, MEI5, MER1, MHF1, MHF2, MMS4, MND1, MND2, MPS2, MPS3, MRE11, MSC1, MSC3, MSC6, MSC7, MSH2, MSH3, MSH4, MSH5, MSH6,
MUS81, NDJ1, NIP100, PAP2, PCH2, PDS1, PDS5, PMS1, POL30, RAD1, RAD10, RAD17, RAD24, RAD50, RAD51, RAD52, RAD54, RAD6, RAD61, RDH54, REC102, REC104, REC107, REC114, REC8,
RED1, RFA1, RFA2, RFA3, RIM4, RMR1, RTF1, SAE2, SAE3, SCP160, SEN1, SET1, SKI8, SLX4, SMC3, SOH1, SPO1, SPO11, SPO12, SPO16, SPO22, SRS2, TOP2, TOP3, TUB1,
TUB3, XRS2, YCG1, YCS4, ZIP1, ZIP2

GO term: meiosis I cell cycle process
A process that contributes to the first meiotic division. The first meiotic division is the reductive division resulting in the separation of homologous chromosome pairs.
Identifier: GO:0061982
Synonyms: first meiotic cell division
Parent terms: is a meiotic cell cycle process
Child terms with annotated genes: meiotic DNA recombinase assembly (5); meiotic strand invasion (2); meiotic mismatch repair (10); resolution of meiotic recombination intermediates (8); meiotic heteroduplex formation (1); meiotic gene conversion (3); meiosis I (95); G2/MI transition of meiotic cell cycle (1); meiotic DNA double-strand break formation (19)
